abdominal 6 ventral multidendritic neuron v'td1
Drosophila melanogaster, FlyBase phenotype annotations (phenotypic class, or the anatomical structure affected)

Any larval abdominal ventral multidendritic neuron v'td1 (FBbt:00002573) that has its soma located in some larval abdominal segment 6 (FBbt:00001753).

Identifier: FBbt:00002579
Parent terms: is a larval abdominal 6 neuron; is a larval abdominal ventral multidendritic neuron v'td1

Genes whose perturbation gives this phenotype (1):
- pdm3 (pou domain motif 3): pdm3<f00828> (third instar larval stage) PMID:29367405
